Set: testis
Species: Homo sapiens
Database: Enrichr library Tissue Protein Expression from ProteomicsDB
Set type: proteins with high abundance in a cell line or tissue by mass spectrometry
Resource: https://www.proteomicsdb.org/

Genes (301):
ABCA13, ABCA2, ACTN3, ADAM9, ADGRV1, ALS2, ANAPC1, ANAPC2, ANKIB1, ANKLE2, ANKRD17, ANKRD62, ANKZF1, AP3B2, AP5B1, APC2, ARAP2, ARHGAP26, ARHGAP28, ARHGAP5-AS1, ARHGEF40, ARID1B, ARID5B, ARMH3, ASAP1,
ASAP3, ASB15, AVL9, BAP1, BBS9, BMPR1B, BMPR2, C3orf38, CAMSAP2, CAMSAP3, CASC3, CASZ1, CCDC138, CCDC148, CCDC198, CD164, CD2, CDC123, CDH23, CDK12, CEP295, CHST11, CNOT6, COL10A1, COL4A3,
COQ8B, CTNNA3, CUL9, CWF19L2, CXCL14, CYLD, CYP2U1, DAAM2, DCBLD2, DCLK2, DCX, DECR2, DGKQ, DICER1, DIP2A, DLC1, DNAH17, DOCK3, DOCK6, DOP1A, DOP1B, DPH2, DSN1, DSTYK, DTWD1,
EDA, EDEM2, ENOX1, ENPP5, ERCC4, ERO1B, FAM110C, FAM117B, FAM149A, FAM81B, FAT1, FBN3, FBXL3, FHIP1A, FKBP14, FOXRED2, FRA10AC1, GAB1, GBA2, GMIP, GNPAT, GPRASP2, GTF2E2, GTF2H1, HEATR6,
HERC1, HFM1, HIPK4, HPS3, HPS5, HUS1, IFIH1, IFNG, IFT74, IFT88, IL1R1, INPP4B, INTS1, INTS10, INTS11, INTS7, INTS8, IP6K1, IQGAP3, ITPR2, ITSN2, IVNS1ABP, JTB, KALRN, KCTD3,
KDM3B, KDM5C, KIFC1, KNL1, KRI1, KRT3, KTI12, LARP4B, LIPE, LONP2, LPIN2, LRCH3, LRCH4, LRRC41, MACF1, MADD, MAGI2, MAP3K6, MAPK7, MICALL1, MIOS, MNT, MOCOS, MORC3, MRPL50,
MTCL3, MTMR1, MTMR6, MTUS2, MTX3, MYO5C, NALCN, NCAM2, NCOA2, NF2, NFIB, NFX1, NLGN1, NLRP2, NOC2L, NOP16, NOTCH2, NUFIP2, OSBPL3, OTOL1, OTUD7B, PACS2, PAK1IP1, PAN2, PCDHB16,
PDCD11, PDE4DIP, PDE6C, PDZD8, PER2, PEX16, PHAX, PHLDB2, PHRF1, PITPNM3, PLA2G6, PLEK, PLEKHA5, PLEKHH2, PLIN2, PLXNB3, POGZ, POLR1A, POLR3B, PPFIA1, PPFIA3, PPM1E, PPP1R10, PPP1R1C, PREPL,
PTPN14, PUM1, RAB11FIP4, RABGAP1L, RACGAP1, RARS2, RB1, RB1CC1, RBBP6, RBM19, RBSN, RECQL5, REDIC1, REEP4, RFX8, RIN1, RNF220, RREB1, RRS1, SAP30, SART1, SCAF11, SCAF8, SCFD2, SCYL3,
SDC3, SHANK3, SHROOM4, SIN3B, SIPA1L1, SLC24A1, SLC25A42, SLC27A5, SLC33A1, SLC35A1, SLC39A6, SLC4A8, SLC6A7, SLIT3, SMARCAD1, SMC5, SRPK2, STARD13, STIM2, STX6, SUGP1, SYNJ1, SYNPO, SZT2, TAF5,
TANC2, TARS3, TBC1D10B, TBC1D25, TDRD7, TLR7, TMEM132E, TMEM222, TMEM223, TMEM94, TNFAIP3, TOR2A, TPX2, TRANK1, TRIM33, TRPA1, TRPM2, TSPAN11, TTC17, TTC21B, TTC28, TTC33, TTI1, TYW1, TYW3,
UBAP2, UBE2E3, UBE3B, UNC119, UNC80, USF1, USF3, USP25, USP40, USP9Y, UVRAG, VPS13B, VPS54, WASF1, WBP4, WDR33, WDR47, WWP2, YTHDC2, ZBTB40, ZFP91, ZFYVE26, ZMYM2, ZMYND8, ZNF318,
ZYG11A
